Organism: Candida albicans SC5314
Source: Candida Genome Database phenotype annotations

Genes whose perturbation gives this phenotype (11):
- PMT1 (dolichyl-phosphate-mannose-protein mannosyltransferase): null, homozygous diploid, classical genetics PMID:9694829
- VRG4 (GDP-mannose transporter): repressible, heterozygous diploid, classical genetics PMID:11741841
- CDC10 (septin): null, homozygous diploid, classical genetics PMID:12181342
- CHT3 (Cht3p): repressible, heterozygous diploid, classical genetics, defect in cell separation PMID:16214381
- CLA4 (serine/threonine protein kinase): null, homozygous diploid, classical genetics, cells are multibudded and multinucleate PMID:9259554
- PKC1 (protein kinase C): null, homozygous diploid, classical genetics, cells form chains and have elongated buds PMID:8813761
- FAB1 (1-phosphatidylinositol-3-phosphate 5-kinase): null, homozygous diploid, classical genetics, increased proportion of binucleate cells PMID:12117957
- ARP2 (actin-related protein 2): null, homozygous diploid, classical genetics PMID:20141603
- KRE6 (beta-glucan synthesis-associated protein): repressible, heterozygous diploid, classical genetics, abnormal cell separation PMID:9079924
- CHS1 (chitin synthase): repressible, heterozygous diploid, classical genetics, cells form chains which lack septa PMID:11251855
- RAD23 (Rad23p): null, homozygous diploid, classical genetics PMID:32075883

Phenotype: cytokinesis: decreased
The division of the cytoplasm and the plasma membrane of a cell and its separation into two daughter cells.
